# adrenoleukodystrophy

Organism: Homo sapiens
Source: Rat Genome Database disease ontology annotations
Evidence codes: EXP inferred from experiment; IAGP association of genotype and phenotype; IEP expression pattern; ISS sequence or structural similarity

A leukodystrophy that disrupts the breakdown of very-long-chain fatty acids resulting in progressive brain damage, failure of the adrenal glands and eventually death.

Genes annotated directly (11):
- MMP9 (matrix metallopeptidase 9): IEP PMID:23185624
- PEX26 (peroxisomal biogenesis factor 26): EXP from CTD PMID:12851857
- SOD2 (superoxide dismutase 2): EXP from CTD PMID:16319717
- ABCD1 (ATP binding cassette subfamily D member 1): EXP from CTD PMID:16319717; IAGP from ClinVar; IAGP from OMIM; 41 more | susceptibility, IAGP PMID:8048932
- ACSBG1 (acyl-CoA synthetase bubblegum family member 1): IEP PMID:15800013
- MMP10 (matrix metallopeptidase 10): severity, IEP PMID:23185624
- IFNG (interferon gamma): EXP from CTD PMID:16319717
- MMP2 (matrix metallopeptidase 2): IEP PMID:23185624
- HMOX1 (heme oxygenase 1): EXP from CTD PMID:16319717
- TIMP1 (TIMP metallopeptidase inhibitor 1): severity, IEP PMID:23185624
- PEX13 (peroxisomal biogenesis factor 13): EXP from CTD PMID:10441568

Further genes annotated to more specific terms (2):
ACOX1 PEX5

Identifier: DOID:10588
Synonyms: Addison disease and cerebral sclerosis; ALD; ALD (adrenoleukodystrophy); Bronze Schilder disease; diffuse sclerosis; Encephalitis periaxialis concentrica
Parent terms: is a X-linked recessive disease; is a leukodystrophy; is a Metabolic Brain Diseases, Inborn; is a X-Linked Intellectual Developmental Disorders; is a Adrenal Insufficiency; is a peroxisomal disease
Child terms with annotated genes: peroxisomal acyl-CoA oxidase deficiency (1); peroxisome biogenesis disorder 2B (1)
